Organism: Homo sapiens
Source: miEAA, miRPathDB GO Biological process mature

microRNAs (75):
hsa-let-7a-5p, hsa-let-7b-5p, hsa-let-7c-5p, hsa-let-7e-5p, hsa-miR-1-3p, hsa-miR-100-5p, hsa-miR-101-3p, hsa-miR-103a-3p, hsa-miR-107, hsa-miR-10b-5p, hsa-miR-125a-5p, hsa-miR-125b-5p, hsa-miR-126-3p, hsa-miR-130a-3p, hsa-miR-130b-3p, hsa-miR-132-3p, hsa-miR-133b, hsa-miR-138-5p, hsa-miR-145-5p, hsa-miR-148a-3p, hsa-miR-149-5p, hsa-miR-152-3p, hsa-miR-153-3p, hsa-miR-155-5p, hsa-miR-15a-5p,
hsa-miR-15b-5p, hsa-miR-16-5p, hsa-miR-181a-5p, hsa-miR-185-5p, hsa-miR-186-5p, hsa-miR-18a-3p, hsa-miR-18a-5p, hsa-miR-193b-3p, hsa-miR-195-5p, hsa-miR-196b-5p, hsa-miR-19a-3p, hsa-miR-19b-3p, hsa-miR-200a-3p, hsa-miR-20a-5p, hsa-miR-212-3p, hsa-miR-218-5p, hsa-miR-221-3p, hsa-miR-222-3p, hsa-miR-23a-3p, hsa-miR-26a-5p, hsa-miR-27a-3p, hsa-miR-27b-3p, hsa-miR-29a-3p, hsa-miR-29b-1-5p, hsa-miR-29b-3p,
hsa-miR-301b-3p, hsa-miR-30a-5p, hsa-miR-30c-5p, hsa-miR-31-3p, hsa-miR-323a-3p, hsa-miR-324-5p, hsa-miR-34a-3p, hsa-miR-34a-5p, hsa-miR-34c-5p, hsa-miR-3973, hsa-miR-421, hsa-miR-423-3p, hsa-miR-424-5p, hsa-miR-449a, hsa-miR-454-3p, hsa-miR-484, hsa-miR-497-5p, hsa-miR-505-3p, hsa-miR-615-3p, hsa-miR-652-3p, hsa-miR-744-5p, hsa-miR-877-3p, hsa-miR-92a-3p, hsa-miR-93-5p, hsa-miR-944

microRNA set: gene silencing
